microRNA set: Tubal3
Species: Mus musculus
Database: miEAA, miRTarBase mature

microRNAs (6):
mmu-miR-1954, mmu-miR-466m-3p, mmu-miR-883b-3p, mmu-miR-466q, mmu-miR-883a-3p, mmu-miR-466o-3p
